Organism: Homo sapiens
Source: Gene Ontology annotations
Aspect: cellular component
Evidence codes: IBA biological aspect of ancestor; IEA electronic annotation; IPI physical interaction

Genes annotated directly (2):
- CCND1: part of, IPI PMID:19237565; IEA
- CDK4: part of, IPI PMID:19237565; IBA; IEA

GO term: cyclin D1-CDK4 complex
A protein complex consisting of cyclin D1 and cyclin-dependent kinase 4 (CDK4). Cyclins are characterized by periodicity in protein abundance throughout the cell cycle. Cyclin-dependent kinases represent a family of serine/threonine protein kinases that become active upon binding to a cyclin regulatory partner.
Identifier: GO:0097128
Parent terms: is a cyclin-dependent protein kinase holoenzyme complex
